microRNA set: cation channel complex (GO:0034703)
Species: Homo sapiens
Database: miEAA, GO Annotations indirect mature

microRNAs (161):
hsa-miR-106b-5p, hsa-miR-1207-5p, hsa-miR-1234-3p, hsa-miR-124-3p, hsa-miR-127-5p, hsa-miR-128-3p, hsa-miR-130a-3p, hsa-miR-130b-3p, hsa-miR-1323, hsa-miR-140-3p, hsa-miR-17-5p, hsa-miR-181a-2-3p, hsa-miR-185-5p, hsa-miR-1909-3p, hsa-miR-1913, hsa-miR-192-5p, hsa-miR-196a-5p, hsa-miR-196b-5p, hsa-miR-19a-3p, hsa-miR-19b-3p, hsa-miR-200b-3p, hsa-miR-200c-3p, hsa-miR-20a-5p, hsa-miR-21-5p, hsa-miR-215-5p,
hsa-miR-216a-3p, hsa-miR-221-3p, hsa-miR-2277-3p, hsa-miR-26a-5p, hsa-miR-26b-5p, hsa-miR-29b-2-5p, hsa-miR-301a-3p, hsa-miR-301b-3p, hsa-miR-3192-5p, hsa-miR-32-3p, hsa-miR-320a-3p, hsa-miR-324-3p, hsa-miR-324-5p, hsa-miR-335-5p, hsa-miR-33a-5p, hsa-miR-33b-5p, hsa-miR-3620-3p, hsa-miR-3666, hsa-miR-3667-3p, hsa-miR-3681-3p, hsa-miR-371b-5p, hsa-miR-373-5p, hsa-miR-377-3p, hsa-miR-3914, hsa-miR-3941,
hsa-miR-412-3p, hsa-miR-4270, hsa-miR-4278, hsa-miR-429, hsa-miR-4292, hsa-miR-4295, hsa-miR-4300, hsa-miR-4306, hsa-miR-4313, hsa-miR-4436b-5p, hsa-miR-4441, hsa-miR-4462, hsa-miR-4467, hsa-miR-4470, hsa-miR-4482-3p, hsa-miR-4491, hsa-miR-451a, hsa-miR-454-3p, hsa-miR-4643, hsa-miR-4644, hsa-miR-4653-3p, hsa-miR-4657, hsa-miR-466, hsa-miR-4671-3p, hsa-miR-4672,
hsa-miR-4687-3p, hsa-miR-4688, hsa-miR-4691-5p, hsa-miR-4704-3p, hsa-miR-4742-3p, hsa-miR-4763-3p, hsa-miR-4787-5p, hsa-miR-4789-3p, hsa-miR-484, hsa-miR-486-3p, hsa-miR-4999-5p, hsa-miR-504-5p, hsa-miR-518a-5p, hsa-miR-5192, hsa-miR-527, hsa-miR-548a-5p, hsa-miR-548ab, hsa-miR-548ac, hsa-miR-548ad-5p, hsa-miR-548ae-5p, hsa-miR-548ak, hsa-miR-548am-5p, hsa-miR-548ap-5p, hsa-miR-548aq-5p, hsa-miR-548ar-5p,
hsa-miR-548as-5p, hsa-miR-548au-5p, hsa-miR-548ay-5p, hsa-miR-548b-5p, hsa-miR-548bb-3p, hsa-miR-548bb-5p, hsa-miR-548c-5p, hsa-miR-548d-3p, hsa-miR-548d-5p, hsa-miR-548h-3p, hsa-miR-548h-5p, hsa-miR-548i, hsa-miR-548j-5p, hsa-miR-548o-3p, hsa-miR-548o-5p, hsa-miR-548w, hsa-miR-548y, hsa-miR-548z, hsa-miR-559, hsa-miR-5591-5p, hsa-miR-5684, hsa-miR-576-3p, hsa-miR-589-3p, hsa-miR-6085, hsa-miR-6090,
hsa-miR-6132, hsa-miR-615-3p, hsa-miR-616-5p, hsa-miR-6509-3p, hsa-miR-6515-3p, hsa-miR-6721-5p, hsa-miR-6722-3p, hsa-miR-6726-5p, hsa-miR-6730-3p, hsa-miR-6743-5p, hsa-miR-6749-3p, hsa-miR-6754-5p, hsa-miR-6770-3p, hsa-miR-6777-3p, hsa-miR-6789-5p, hsa-miR-6791-5p, hsa-miR-6792-3p, hsa-miR-6813-5p, hsa-miR-6820-5p, hsa-miR-6824-5p, hsa-miR-6827-5p, hsa-miR-6836-5p, hsa-miR-6890-3p, hsa-miR-7107-5p, hsa-miR-7159-3p,
hsa-miR-7847-3p, hsa-miR-7974, hsa-miR-8065, hsa-miR-8084, hsa-miR-8485, hsa-miR-877-3p, hsa-miR-888-3p, hsa-miR-888-5p, hsa-miR-889-5p, hsa-miR-920, hsa-miR-93-5p
